C-like syndrome
Homo sapiens, Enrichr library Rare Diseases AutoRIF ARCHS4 Predictions

Set type: genes associated with a disease
Resource: https://amp.pharm.mssm.edu/geneshot/

Genes (200):
CAD, ARHGAP11A, PODXL, HNRNPD, MCM5, RRM1, TEAD2, DHFR, ABHD12B, PHC1, MCM4, GTSE1, SMC4, ZSCAN10, KIFC1, MDC1, NCAPG, KHSRP, SMARCD1, TMPO, KPNB1, CTPS1, GPC4, HNRNPU, MAD2L1,
E2F1, KDM2B, GART, SERBP1, NCAPD2, SEPHS1, BLM, HSPD1, CCT5, HNRNPA1, LMNB2, CCT4, G3BP1, MCM2, HNRNPAB, PLK1, CSE1L, SLC16A1, SFPQ, IGF2BP3, CECR2, GINS4, KIF22, PA2G4, CKAP5,
CCNB1, SUPT16H, NUP153, CBX2, MCM8, ILF3, HSP90AB1, NCAPD3, KIF14, TRIM71, HNRNPA3, DHX9, ESPL1, TUBB, PAICS, FANCI, NSD2, SALL2, KHDRBS1, ECT2, WDR62, FOXM1, GINS1, TTK, MCM10,
KIF15, PPP1CC, TICRR, CHEK1, STIL, VRTN, BUB1B, PRDM14, DNMT3B, HNRNPL, HCFC1, ILF2, TTF2, ANAPC1, RBPMS2, CHAF1A, PRKDC, DDX21, KIF20A, DSCC1, SF3B3, FBXO5, NASP, WDHD1, UBA2,
PCNA, RFWD3, BUB1, ORC1, CDCA5, TCF3, MSH2, HNRNPA2B1, XPO1, CENPU, UBE2S, HMGB3, TIMELESS, CDT1, HNRNPC, NCAPH, CDC20, XRCC5, PSIP1, EXO1, KIF23, LIN28A, LRRK1, TOP2A, NUP205,
MCM6, NDC1, RBM12, CDC25C, TENT5B, PRMT1, RAN, CDC25A, RCOR2, CDC6, POLA1, MKI67, MCM3, LMNB1, XPO5, IPO5, PFAS, INCENP, PDCD11, RPSA, CDCA2, CCT3, TEAD4, SYNCRIP, SPINDOC,
RAD54L, PARP1, ARID3B, TONSL, SACK1D, IGF2BP1, CCNF, MYBL2, EIF3B, POLD1, C13orf42, AURKB, RAD51AP1, RCC1, KDM1A, NUSAP1, SPAG5, PTBP1, SMC1A, CCNA2, RFC3, SKA3, SMARCC1, MCM7, XRCC6,
HEATR1, PLK4, NCAPG2, ZFP42, NT5DC2, KIF11, SLC7A3, NONO, KIF2C, MDN1, HASPIN, SSRP1, TPX2, POLE, HJURP, RCC2, CDCA8, KIF4A, RRP1B, RACGAP1, CLDN6, FANCD2, TCOF1, NPM1, ASPM
